microRNA set: Precursor Cell Lymphoblastic Leukemia-Lymphoma
Species: Homo sapiens
Database: miEAA, miRWalk Diseases mature

microRNAs (7):
hsa-miR-128-2-5p, hsa-miR-222-3p, hsa-miR-128-3p, hsa-miR-137-3p, hsa-miR-221-3p, hsa-miR-124-3p, hsa-miR-485-3p
